Organism: Homo sapiens
Source: Gene Ontology annotations
Aspect: biological process
Evidence codes: IEA electronic annotation

Genes annotated directly (1):
- F7 (coagulation factor VII): involved in, IEA

Further genes annotated to more specific terms (1):
TSHR

GO term: response to thyrotropin-releasing hormone
Any process that results in a change in state or activity of a cell or an organism (in terms of movement, secretion, enzyme production, gene expression, etc.) as a result of a thyrotropin-releasing hormone (TRH) stimulus. TRH increases the secretion of thyroid-stimulating hormone by the anterior pituitary.
Identifier: GO:1905225
Synonyms: response to protirelin
Parent terms: is a response to peptide hormone
Child terms with annotated genes: cellular response to thyrotropin-releasing hormone (1)
